Organism: Homo sapiens
Source: Enrichr library ProteomicsDB 2020
Set type: proteins with high abundance in a cell line or tissue by mass spectrometry
Resource: https://www.proteomicsdb.org/

Genes (224):
GCLM, GPC1, AHSG, DNAJB4, TRIM14, KRT18, KDM6A, CBFA2T2, SEMA3C, MYL6, GDF15, PRPS1, GNPDA1, NAMPT, PYGL, DVL3, UBE2H, BAG3, NNMT, MATN2, SETX, C2orf76, TRIM44, TBC1D2B, RNH1,
CALB2, DTD2, COL12A1, SOD1, LRP10, ACTN1, PPM1H, PHLDA3, EEA1, PEA15, ITSN1, AHNAK2, MAP1B, REST, PDE1C, RPS27L, MSRB3, CD99L2, EIF2S3, ECI2, SOD2, RAB11FIP5, LYST, UCHL1, PURA,
ARHGEF17, LOXL2, SNX14, EPC1, G6PD, FAAP100, FBXO2, CEBPB, METAP2, CNN3, HINT1, EPG5, MYO5A, APBB2, LIMA1, C19orf33, TXNRD1, TTC21B, MAPT, SEPTIN10, CPA4, NUDT14, ALDH1A2, FLNB, WASH6P,
TAB2, KANSL3, WWC2, TXN, CAP2, IQGAP1, STXBP6, MSI2, PARVA, PAWR, EDIL3, JADE1, AKR1B10, PSAP, PDRG1, ALDOA, MDH1, PSMA5, TNRC6C, SYNPO, KIF13A, AP3S2, TUBA1C, MCC, B2M,
LAMB2, PTGR1, BLVRB, HOMER3, CTTN, OPTN, ACTN4, WWC1, COL18A1, RNF13, ISYNA1, SNX33, COL1A1, COBLL1, ARHGAP39, FBXO11, FRMD6, MELTF, PRSS23, KRT8, RILPL1, PHF12, SQSTM1, AKR1C3, NPC2,
CFB, SREBF2, MACF1, PSME1, SULT1A3, GAS6, LPIN1, MANSC1, FHL2, MAPRE3, TBC1D23, GOLGA1, CTSL, AKR1D1, RUFY2, STAM, LATS1, SIK2, HPS5, PHLDB1, TBC1D9B, ZBTB2, DSTN, PPIF, CASZ1,
ACAT2, GBE1, SLC30A6, SYNC, IL6ST, HEXB, AHDC1, DAB2, PNPLA2, PAPSS2, CSPP1, CBR1, PGD, BMP2K, TBX3, CRIM1, GFPT2, EMC9, RBMS1, ANKFY1, LACTB, ITGB8, AP4S1, EFEMP1, IFIT3,
CLIP1, FCER1G, P4HTM, TNRC18, TUBB6, LIMCH1, ARF4, DUSP3, SENP6, TRIM16, BCOR, AP4E1, TPCN1, LAMA5, USP40, LMTK2, HYI, PLOD2, ADAT1, CYTH3, TRERF1, POLI, PLXNA2, EVI5, UPP1,
TBC1D2, RGL2, NBR1, PRDX1, FLCN, AMOTL2, RCN1, TP53I3, NDEL1, AGRN, USP5, HEBP1, GNS, BARD1, IFITM3, FEZ2, GTF2IRD1, TANC1, COL4A1, PHF21A, TPP1, PPME1, KRT7, TNS3

Gene set: Lung NCI-H226 BTO:0003008 NCIH226 NCI60
